# deoxyhypusine synthase activity

Organism: Homo sapiens
Source: Harmonizome dataset GO Molecular Function Annotations 2025
Set type: molecular function
Association: gene-molecular function associations from curated gene annotations
Measurement: association by literature curation

Catalysis of the reaction: [eIF5A-precursor]-lysine + spermidine = [eIF5A-precursor]-deoxyhypusine + propane-1,3-diamine. Four sub-reactions have been identified,in which the intermediates remain tightly associated with the enzyme: spermidine + NAD+ = dehydrospermidine + NADH; dehydrospermidine + [enzyme]-lysine = N-(4-aminobutylidene)-[enzyme]-lysine + propane-1,3-diamine; N-(4-aminobutylidene)-[enzyme]-lysine + [eIF5A-precursor]-lysine = N-(4-aminobutylidene)-[eIF5A-precursor]-lysine + [enzyme]-lysine; N-(4-aminobutylidene)-[eIF5A-precursor]-lysine + NADH + H+ = [eIF5A-precursor]-deoxyhypusine + NAD+. (Gene Ontology, GO_0034038)

Genes (1):
- DHPS (deoxyhypusine synthase)

Link: http://amigo.geneontology.org/amigo/term/GO:0034038
